chromatin organization
Gallus gallus, Gene Ontology annotations

The assembly or remodeling of chromatin composed of DNA complexed with histones, other associated proteins, and sometimes RNA.

Identifier: GO:0006325
Synonyms: chromatin organisation; establishment of chromatin architecture; establishment or maintenance of chromatin architecture
Parent terms: is a cellular component organization
Child terms with annotated genes: nucleosome assembly (32); DNA replication-dependent chromatin assembly (7); chromatin remodeling (395); CENP-A containing chromatin assembly (9); sperm DNA condensation (4); heterochromatin organization (89); chromatin looping (5); DNA replication-dependent chromatin disassembly (2); chromosomal DNA methylation maintenance following DNA replication (2); nucleolar chromatin organization (5)
Aspect: biological process
Further genes annotated only to more specific terms: 378
Evidence codes: IBA biological aspect of ancestor; IEA electronic annotation; IMP mutant phenotype; TAS traceable author statement

Genes annotated directly (9):
- HDAC2 (histone deacetylase 2): involved in, TAS PMID:12711221; IEA
- DNTTIP1 (deoxynucleotidyltransferase terminal interacting protein 1): involved in, IBA; IEA
- CABIN1 (calcineurin binding protein 1): involved in, IEA; IBA
- RTF1 (RTF1 homolog, Paf1/RNA polymerase II complex component): involved in, IBA; IEA
- HDAC4 (histone deacetylase 4): involved in, TAS PMID:12711221
- LRWD1 (leucine rich repeats and WD repeat domain containing 1): involved in, IBA; IEA
- HDAC3 (histone deacetylase 3): involved in, TAS PMID:12711221
- H1-0 (H1.0 H5 linker histone): involved in, IMP PMID:26212454
- HDAC1 (histone deacetylase 1): involved in, TAS PMID:12711221; IEA

Genes annotated directly: involved in, IEA (69):
A0A8V1ALD4, ASF1A, ATRX, BRD7, BRD9, BRE, BRPF3, CBX2, CBX8, CDYL, CTR9, DNMT1, DPF2, EHMT1, ERCC6, FMR1, HAT1, HDAC11, HELLS, HIRA, HTATSF1, INO80, KLF12, KMT2E, L3MBTL1,
L3MBTL2, LBR, MLLT3, MORC4, MORF4L1, MOS, MSH6, MSL3, NCAPD3, NCAPG2, NFKBIZ, NPM2, NUCKS1, PCGF2, PCNA, PHF13, PHIP, PWP1, PYGO1, RAD17, RAG2, RNF169, RNF8, RPA1, RSF1,
SIRT1, SMARCA5, SPIN1, SPIN1L, STK38, SUV39H2, SUZ12, TAF3, TAF7, THAP8, TOPBP1, TP53BP1, TRIM24, TTLL12, UVSSA, ZMYND11, ZMYND8, ZNF618, ZZZ3

Genes annotated directly: involved in, IBA (19):
- GATAD1 (GATA zinc finger domain containing 1)
- HIST1H2B5L (histone cluster 1, H2B-V-like (similar to human histone cluster 1, class H2B genes))
- ING1 (inhibitor of growth family member 1)
- HMGN5 (high mobility group nucleosome binding domain 5)
- H2BC38 (H2B clustered histone 38)
- H2B-VII
- UBN1 (ubinuclein 1)
- TRIM28 (tripartite motif containing 28)
- H2B-I
- RAD54L2 (RAD54-like 2 (S. cerevisiae))
- H2BK1 (H2B.K variant histone 1)
- ING3 (inhibitor of growth family member 3)
- HMGN2P46 (high mobility group nucleosomal binding domain 2 pseudogene 46)
- H2BC35 (H2B clustered histone 35)
- HMGN1 (high mobility group nucleosome binding domain 1)
- HMGN4 (high mobility group nucleosomal binding domain 4)
- EPC2 (enhancer of polycomb homolog 2)
- ING4 (inhibitor of growth family member 4)
- UBN2 (ubinuclein 2)
